Relations of Homo sapiens FAXDC2 in MSigDB transcription factor motif sets, through Pathway Commons

FAXDC2 has its expression controlled by MYC; ZIC2; ZIC3.